Organism: Mus musculus
Source: singleCellBase
Tissue: Cochlea

Markers, PMID 32404924 (5):
Lfng, Prss23, Hes5, S100a1, Igfbpl1

Markers, PMID 32404924 (5):
- Apoe (apolipoprotein E)
- Bmp4 (bone morphogenetic protein 4)
- Fbln2 (fibulin 2)
- Fst (follistatin)
- Npnt (nephronectin)

Markers, PMID 32404924 (8):
Fgf3 Hes5 Lfng Lgr5 Pdzk1ip1 Ppp1r2 S100a1 Serpine2

Cell type: Dendritic cells, Cochlea
Subtypes: DC3; CC/OSC; DC1/2
Papers: Characterization of the development of the Mouse cochlear epithelium at the single cell level
